Transcription factor: KLF6 (KLF transcription factor 6)
Species: Homo sapiens
Database: TFLink, small-scale evidence

Targets (27):
- CCL2 (C-C motif chemokine ligand 2): inferred by curator [IntAct_via_DoRothEA]; PMID 24634218, 24234451
- CDH1 (cadherin 1): chromatin immunoprecipitation assay, inferred by curator [ReMap, TRRUST]; PMID 16702959, 29087512, 29126285, 22277651
- CXCL8 (C-X-C motif chemokine ligand 8): chromatin immunoprecipitation assay, inferred by curator [IntAct_via_DoRothEA, ReMap]; PMID 29126285, 24634218, 24234451
- ASAH1 (N-acylsphingosine amidohydrolase 1): chromatin immunoprecipitation assay, inferred by curator [GTRD, ReMap, TRRUST]; PMID 29087512, 29126285, 27924024, 16500425
- PSG3 (pregnancy specific beta-1-glycoprotein 3): inferred by curator [TRRUST]; PMID 21799854, 29087512
- DAPK2 (death associated protein kinase 2): chromatin immunoprecipitation assay, inferred by curator [GTRD, TFactS_via_DoRothea, TRRUST]; PMID 22761861, 29087512, 27924024, 18521079
- KRT12 (keratin 12): inferred by curator [TRRUST]; PMID 29087512, 12407152
- CCND1 (cyclin D1): chromatin immunoprecipitation assay, inferred by curator [GTRD, ReMap, TRRUST]; PMID 18822210, 29087512, 29126285, 27924024
- NOS2 (nitric oxide synthase 2): chromatin immunoprecipitation assay, electrophoretic mobility shift assay, inferred by curator [HTRI, TRRUST]; PMID 12590140, 29087512, 23831683, 22900683
- CGB3;CGB5;CGB8: inferred by curator [TRRUST]; PMID 21799854, 29087512
- IGF1R (insulin like growth factor 1 receptor): chromatin immunoprecipitation assay, inferred by curator [GTRD, ReMap, TRRUST]; PMID 29126285, 29087512, 15131018, 27924024
- TFPI2 (tissue factor pathway inhibitor 2): chromatin immunoprecipitation assay, inferred by curator [GTRD, TRRUST]; PMID 18053161, 29087512, 27924024
- MMP9 (matrix metallopeptidase 9): chromatin immunoprecipitation assay, electrophoretic mobility shift assay, inferred by curator [HTRI, TRRUST]; PMID 17071613, 22211962, 29087512, 22900683
- LAMA1 (laminin subunit alpha 1): inferred by curator [TRRUST]; PMID 17141338, 29087512
- TXNIP (thioredoxin interacting protein): chromatin immunoprecipitation assay, inferred by curator [GTRD, ReMap, TRRUST]; PMID 29087512, 29126285, 27924024, 19808645
- NFKBIA (NFKB inhibitor alpha): chromatin immunoprecipitation assay, inferred by curator [GTRD, IntAct_via_DoRothEA, ReMap]; PMID 29126285, 24634218, 27924024, 24234451
- PSG5 (pregnancy specific beta-1-glycoprotein 5): inferred by curator [TRRUST]; PMID 23418492, 21799854, 29087512, 9083102
- PTTG1 (PTTG1 regulator of sister chromatid separation, securin): chromatin immunoprecipitation assay, inferred by curator [GTRD, ReMap, TRRUST]; PMID 23977008, 29126285, 20116377, 27924024, 29087512
- CXCL2 (C-X-C motif chemokine ligand 2): chromatin immunoprecipitation assay, inferred by curator [GTRD, IntAct_via_DoRothEA, ReMap]; PMID 29126285, 24634218, 27924024, 24234451
- FZR1 (fizzy and cell division cycle 20 related 1): chromatin immunoprecipitation assay, inferred by curator [GTRD, ReMap, TRRUST]; PMID 16702959, 29126285, 22277651, 27924024, 29087512
- PMAIP1 (phorbol-12-myristate-13-acetate-induced protein 1): chromatin immunoprecipitation assay, inferred by curator [ReMap, TRRUST]; PMID 22718761, 29087512, 29126285
- CDKN1A (cyclin dependent kinase inhibitor 1A): chromatin immunoprecipitation assay, inferred by curator [GTRD, TRRUST]; PMID 23085750, 18822210, 22277651, 12740910, 27924024, 15172991 and 1 more
- ATF3 (activating transcription factor 3): chromatin immunoprecipitation assay, inferred by curator [GTRD, TRRUST]; PMID 27924024, 29087512, 18755691
- CGB7 (chorionic gonadotropin subunit beta 7): inferred by curator [TRRUST]; PMID 21799854, 29087512
- LTC4S (leukotriene C4 synthase): inferred by curator [ORegAnno, TRRUST]; PMID 10722737, 29087512, 26578589
- CERS2 (ceramide synthase 2): chromatin immunoprecipitation assay, inferred by curator [GTRD, ReMap, TRRUST]; PMID 29087512, 29126285, 27924024, 22169644
- NANOS2 (nanos C2HC-type zinc finger 2): inferred by curator [TRRUST]; PMID 12590140, 29087512, 23831683
